Gene list: PMC4060771-170289.f1.pdf-336-IRX4 IRX4
Species: Homo sapiens
Database: Enrichr library Rummagene transcription factors
Study: PMC4060771
Set type: gene sets mined from supplementary tables of open-access papers
Resource: https://rummagene.com/

Genes (48):
ADGRE2 ADGRE5 AKR7A2 AKR7A3 AKR7L ALDH1B1 ANGPTL1 AQP8 ART3 ASB9 CACNB4 CCL15 CCL23 CDC42 CDC42SE2 COL6A1 DNAJC12 EREG FRYL GCG GLRX GNAI1 KANK4 KCNE3 L3MBTL1
MFAP2 NDFIP2 NEDD9 NR1H4 NRXN1 PLP1 PPP2R2C PRDM16 PRDM8 PREP PROSER1 RADX REPS2 ROBO1 SLC30A10 SLC51A STK33 TCF3 TLCD4 UGT1A6 UGT2A3 VSTM2A ZNF511
